protein/peptide distribution: abnormal (Calcofluor White)
Saccharomyces cerevisiae S288C, Saccharomyces Genome Database phenotype annotations

Parent terms: is a protein/peptide distribution: abnormal

Genes whose perturbation gives this phenotype (2):
- SEC3 (GTP-Rho binding exocyst subunit SEC3): reduction of function, classical genetics, polarized localization of exocyst subunits (Sec5p, Exo70p and Exo84p) to the bud neck and bud tip is PMID:32800898; reduction of function, classical genetics, polarized localization of exocyst subunits (Sec5p, Exo70p and Exo84p) is reduced from more than 81%  PMID:32800898
- RHO1 (Rho family GTPase RHO1): reduction of function, classical genetics, polarized localization of exocyst subunits (Sec3p, Sec5p, Exo70p and Exo84p) are reduced from more t PMID:32800898
